renal agenesis
Danio rerio, Alliance of Genome Resources disease annotations

A renal disease that is characterized by the failure of one or both kidneys to develop.

Identifier: DOID:14766
Synonyms: bilateral renal agenesis; hereditary renal agenesis; Hereditary Renal Aplasia; hereditary urogenital adysplasia; HRA; RENAL ADYSPLASIA
Parent terms: is a kidney disease; is a Urogenital Abnormalities
Child terms with annotated genes: bilateral renal aplasia (1)
Evidence codes: IEA electronic annotation; TAS traceable author statement

Associated genes (6):
- fgf20a (fibroblast growth factor 20a): implicated via orthology, IEA based on FGF20 (Hsa)
- fgf20b (fibroblast growth factor 20b): implicated via orthology, IEA based on FGF20 (Hsa)
- gfra1a (gdnf family receptor alpha 1a): implicated via orthology, IEA based on GFRA1 (Hsa)
- gfra1b (gdnf family receptor alpha 1b): implicated via orthology, IEA based on GFRA1 (Hsa)
- greb1l (GREB1 like retinoic acid receptor coactivator): implicated, TAS (rdu1000) PMID:29100090; TAS PMID:29100090 | implicated via orthology, IEA based on GREB1L (Hsa)
- itga8 (integrin subunit alpha 8): implicated via orthology, IEA based on ITGA8 (Hsa)

Further genes annotated to more specific terms (1):
npnta
